Organism: Rattus norvegicus
Source: Rat Genome Database disease ontology annotations
Evidence codes: ISO sequence orthology

Genes annotated directly (1):
- Pth1r (parathyroid hormone 1 receptor): ISO from CTD; ISO from OMIM; ISO from ClinVar PMID:10487664

Disease: Jansen's metaphyseal chondrodysplasia
A metaphyseal dysplasia that has material basis in mutation in PTH receptor which results in short-limbed dwarfism.
Identifier: DOID:0080020
Synonyms: Jansen disease; Jansen metaphyseal chondrodysplasia; Jansen metaphyseal dysostosis; Jansen type metaphyseal chondrodysplasia; metaphyseal chondrodysplasia Murk Jansen type
Parent terms: is a autosomal dominant disease; is a metaphyseal dysplasia
